# normal cell cycle regulation during cellular response to ionizing radiation during mitotic G2 phase

Organism: Schizosaccharomyces pombe
Source: PomBase single-locus phenotype annotations

A cellular response phenotype observed in the vegetative growth phase of the life cycle in which the regulation of the mitotic cell cycle in response to ionizing radiation exposure during mitotic G2 phase is normal (i.e. indistinguishable from wild type). Normally, cell cycle progression is slowed or arrested transiently following exposure to ionizing radiation.

Genes whose perturbation gives this phenotype (1):
- rad17 (RFC-like checkpoint protein Rad17): rad17-d14 (amino_acid_mutation, Not assayed or wild type, microscopy) PMID:10683155

Identifier: FYPO:0004552
Synonyms: normal cell cycle delay following ionizing radiation during mitotic G2 phase; normal cell cycle regulation during cellular response to ionizing radiation during mitotic G2 phase during vegetative growth; normal cell cycle regulation in response to ionizing radiation during mitotic G2 phase; normal mitotic cell cycle regulation during cellular response to ionizing radiation during G2 phase
Parent terms: is a normal cell cycle regulation during cellular response to ionizing radiation
